Organism: Homo sapiens
Source: Orphanet rare diseases and associated genes

Associated genes (1):
- RAC3 (Rac family small GTPase 3): disease-causing germline mutation(s) (gain of function), PMID:35851598

Disease: Facial dysmorphism-global developmental delay-hypotonia-polymicrogyria syndrome
A rare multiple congenital anomalies/dysmorphic syndrome characterized by global developmental delay (in some patients also severe language deficiency), intellectual disability, hypotonia, peculiar brain malformations (including dysplastic corpus callosum, cortical malformations included dysgyria and polymicrogyria), and facial dysmorphism (including wide forehead with frontal bossing and high anterior hairline, prominent eyes with upslanted palpebral fissures, arched eyebrows, long eyelashes, midface hypoplasia, broad nasal bridge and anteverted nares). Dysphagia, failure to thrive, seizures, musculoskeletal abnormalities (such as scoliosis, vertebral defects, pes planus and joint laxity) are also present in the majority of the patients. Additional clinical features may include dyspraxia, genitourinary, ocular, respiratory, endocrinological and behavioural abnormalities.
Identifier: ORPHA:659609
Parent terms: is a Other syndrome with a central nervous system malformation as a major feature; is a Multiple congenital anomalies/dysmorphic syndrome-intellectual disability; is a Genetic multiple congenital anomalies/dysmorphic syndrome-intellectual disability
